vitamin D metabolic process
Mus musculus, Gene Ontology annotations

The chemical reactions and pathways involving vitamin D, any of a group of related, fat-soluble compounds that are derived from delta-5,7 steroids and play a central role in calcium metabolism. Specific forms of vitamin D include calciferol (ergocalciferol; vitamin D2) and cholecalciferol (calciol; vitamin D3).

Identifier: GO:0042359
Synonyms: vitamin D metabolism
Parent terms: is a steroid metabolic process
Child terms with annotated genes: vitamin D biosynthetic process (5); vitamin D catabolic process (3); vitamin D3 metabolic process (3)
Aspect: biological process
Evidence codes: IBA biological aspect of ancestor; IDA direct assay; IEA electronic annotation; IMP mutant phenotype; ISO sequence orthology

Genes annotated directly (5):
- Cyp1a1 (cytochrome P450, family 1, subfamily a, polypeptide 1): involved in, IEA; ISO
- Cyp24a1 (cytochrome P450, family 24, subfamily a, polypeptide 1): acts upstream of or within, IMP PMID:15225763 | involved in, ISO; IEA
- Cyp27b1 (cytochrome P450, family 27, subfamily b, polypeptide 1): involved in, ISO
- Cyp2r1 (cytochrome P450, family 2, subfamily r, polypeptide 1): acts upstream of or within, IDA PMID:12867411 | involved in, IBA
- Gc (vitamin D binding protein): acts upstream of or within, IDA PMID:15225763 | involved in, IBA

Further genes annotated to more specific terms (6):
- Cyp27a1 (cytochrome P450, family 27, subfamily a, polypeptide 1)
- Cyp3a13 (cytochrome P450, family 3, subfamily a, polypeptide 13)
- Enpp1 (ectonucleotide pyrophosphatase/phosphodiesterase 1)
- Fgf23 (fibroblast growth factor 23)
- Fgfr1 (fibroblast growth factor receptor 1)
- Fgfr4 (fibroblast growth factor receptor 4)
